Organism: Schizosaccharomyces pombe
Source: PomBase single-locus phenotype annotations

Genes whose perturbation gives this phenotype (3):
- mam2 (pheromone p-factor receptor Mam2): mam2-P261L (amino_acid_mutation, Not assayed or wild type, reporter gene assay) PMID:15659165
- ams2 (GATA-type transcription factor Ams2): ams2+ (wild_type, Overexpression, Northern assay) PMID:20230746
- hsk1 (Dbf4(Dfp1)-dependent protein kinase Hsk1): hsk1-89 (amino_acid_mutation, Northern assay) PMID:20230746

Further genes annotated to more specific terms (22):
- byr2 (MAP kinase kinase kinase Byr2)
- scd1 (RhoGEF Scd1)
- ste7 (meiosis specific arrestin family membrane adaptor Ste7)
- cpc2 (40S ribosomal protein RACK1)
- klf1 (DNA-binding transcription factor, zf-fungal binuclear cluster type Klf1)
- pmp1 (dual-specificity MAP kinase phosphatase Pmp1)
- cdc42 (Rho family GTPase Cdc42)
- ras1 (GTPase Ras1)
- rgs1 (G-protein-signaling regulator Rgs1)
- ste4 (MAPK cascade adaptor protein Ste4)
- gpa1 (G-protein alpha subunit)
- byr1 (MAP kinase kinase Byr1)
- rga4 (Rho-type GTPase-activating protein Rga4)
- ste6 (RasGEF Ste6)
- srw1 (substrate-specific mitotic G1 APC coactivator Srw1/Ste9)
- sxa2 (serine carboxypeptidase Sxa2)
- gnr1 (heterotrimeric G protein beta subunit Gnr1)
- pob1 (Boi family protein)
- git5 (G protein beta subunit Git5)
- map1 (DNA-binding transcription factor, MADS-box Map1)
- spk1 (MAP kinase Spk1)
- gap1 (GTPase-activating protein Gap1)

Phenotype: abnormal positive regulation of transcription
A transcription regulation phenotype in which any process of positive regulation of transcription is abnormal.
Identifier: FYPO:0000623
Synonyms: abnormal positive regulation of cellular transcription, DNA-dependent; abnormal positive regulation of transcription, DNA-dependent; abnormal up regulation of transcription, DNA-dependent; abnormal up-regulation of transcription, DNA-dependent; abnormal upregulation of transcription, DNA-dependent
Parent terms: is a transcription regulation phenotype
Child terms with annotated genes: decreased transcriptional response to pheromone (20); abnormal positive regulation of transcription during G0 (1); increased transcriptional response to pheromone (6)
